pulmonary neuroendocrine tumor
Xenopus tropicalis, Alliance of Genome Resources disease annotations

Identifier: DOID:5410
Parent terms: is a lung cancer
Evidence codes: IEA electronic annotation

Associated genes (2):
- rnaset2 (ribonuclease T2): marker via orthology, IEA based on RNASET2 (Hsa)
- srsf2 (serine/arginine-rich splicing factor 2): marker via orthology, IEA based on SRSF2 (Hsa)
